# Bubonic plague

Organism: Homo sapiens
Source: Enrichr library Rare Diseases AutoRIF Gene Lists
Set type: genes associated with a disease
Resource: https://amp.pharm.mssm.edu/geneshot/

Genes (105):
BOLL ANG CASP3 TLR4 KIT GAN MSN AHR CD14 MED1 VIP ELL MAL CCR2 ARSB GPI IL17C ARC APOE LPP SHH CAST BAD MPG HMSD
NLRP3 TFPI ERAS CRP MPI PCNA TG DERA DDT MALL SRM TNF IL10 UBC CAPS CAD SARS1 LARS1 MARS1 RHO PREP CD4 HP LCK CCR5
C4B PIP AFP REN NPS TTPA POLE TLR7 CASP1 C3 COIL CPE CHAD RAN CBS CXCL1 STAR FRY CA2 TLR9 MYD88 ADORA1 MSC EPO APP
SYCN RHOA TF NUCLEOLIN MIP CCR7 NAPA KY ABO FURIN CD40 ADM PRKN CDC42 SP4 TYR INS ASPA VWF PGD TLR2 CASP8 ARHGEF1 ACE CD86
CBLIF C2 HEXA TOX CARS1
